Organism: Homo sapiens
Source: DSigDB
Evidence: ChEMBL activity

Targets (5):
- CYP1A2 (cytochrome P450 family 1 subfamily A member 2)
- CYP2C19 (cytochrome P450 family 2 subfamily C member 19)
- CYP2C9 (cytochrome P450 family 2 subfamily C member 9)
- CYP2D6 (cytochrome P450 family 2 subfamily D member 6 (gene/pseudogene))
- CYP3A4 (cytochrome P450 family 3 subfamily A member 4)

Compound: Azithramycine
